# NONHSAG037018

Organism: Homo sapiens
Source: miEAA, NPInter precursor

microRNAs (2):
- hsa-mir-196a-2
- hsa-mir-98
